GO term: anaphase-promoting complex-dependent catabolic process
Species: Sus scrofa
Database: Gene Ontology annotations
Description: The chemical reactions and pathways resulting in the breakdown of a protein or peptide by hydrolysis of its peptide bonds, initiated by the covalent attachment of ubiquitin, with ubiquitin-protein ligation catalyzed by the anaphase-promoting complex, and mediated by the proteasome.
Identifier: GO:0031145
Synonyms: anaphase-promoting complex-dependent proteasomal ubiquitin-dependent protein breakdown; anaphase-promoting complex-dependent proteasomal ubiquitin-dependent protein catabolic process; anaphase-promoting complex-dependent proteasomal ubiquitin-dependent protein catabolism; anaphase-promoting complex-dependent proteasomal ubiquitin-dependent protein degradation; APC-dependent proteasomal ubiquitin-dependent protein catabolic process; APC-dependent proteasomal ubiquitin-dependent protein catabolism
Parent terms: is a proteasome-mediated ubiquitin-dependent protein catabolic process
Aspect: biological process
Evidence codes: IBA biological aspect of ancestor; IEA electronic annotation; IMP mutant phenotype

Genes annotated directly (6):
- CDC20B (cell division cycle 20B): involved in, IBA
- CDC20 (cell division cycle 20): involved in, IMP PMID:18753608; IBA
- ANAPC4 (anaphase promoting complex subunit 4): involved in, IEA; IBA
- ANAPC10 (anaphase promoting complex subunit 10): involved in, IEA; IBA
- CDC16 (cell division cycle 16): involved in, IBA
- ECRG4 (ECRG4 augurin precursor): involved in, IBA

Genes annotated directly: involved in, IBA; IEA (4):
ANAPC5 CDC23 ANAPC1 UBE2C

Genes annotated directly: involved in, IEA (8):
ANAPC11, FZR1, ANAPC15, FBXO31, ANAPC16, CDC26, UBE2S, ANAPC7
